TEAD3 (TEA domain transcription factor 3)
Homo sapiens, ChEA3 tissue library, other lower GI

Content: genes co-expressed with the factor in samples of this tissue

Co-expressed genes (300):
LTBP3, CIC, CAVIN1, MYL9, PIP5K1C, ADGRA2, MEGF8, NFIX, BCL9L, MEF2D, EMILIN1, ABL1, SETD1B, ULK1, MLLT1, SMTN, ZYX, COL6A2, MAP7D1, MTSS2, NCOR2, SKI, SDC3, SRF, GLIS2,
PIK3R2, PDLIM7, COL6A1, ACTN1, TPM2, KDM6B, WIZ, ATN1, CIZ1, PRR12, ZNF865, RAVER1, TNRC18, PLXNA1, PRRC2A, RUSC2, AGPAT1, NDST1, THRA, SPEG, TTYH3, RIN3, GRINA, HCFC1, LAMB2,
TP53I11, ZNRF2P1, PKD1, MICALL1, GIPC3, LIMS2, MFAP4, AEBP1, CBX6, PBXIP1, COL5A1, KHSRP, TNS1, MAN2B1, ZMIZ1, ZFAND3, CLPTM1, TFE3, DVL3, CTIF, DBN1, EVI5L, RAI1, GPSM1, CD99L2,
DAB2IP, SDF4, LTBP4, CLIP2, SETD1A, MXRA8, MRC2, ZBTB4, EHD2, NCS1, SNX33, TM9SF4, FBRS, DCHS1, MEIS3, ANXA6, SLC9A1, NECTIN2, STRN4, SLC12A4, PLPPR2, EPHB4, CSNK1G2, SCARF2, IP6K1,
SBF1, GRIN2D, TRIM8, ADGRL1, CSRP1, GLI2, PPP1R12C, ZDHHC8, PLEC, TAGLN, GNA12, TRAF7, ARHGEF40, ABCA2, ATG2A, AGRN, ARHGEF17, ANGPTL2, MLXIP, RAPGEF1, HSPB6, LRP1, SF3A1, CLIP3, ADGRB2,
PLXNB2, SEPTIN9, EHD1, ARHGAP23, DAG1, SHISA5, SELENON, MYADM, LLGL1, DMPK, RBM15B, SUPT6H, CYB5R3, ALKBH5, SZRD1, GNAO1, SSC5D, CACNA1H, BCAR1, RASD2, PSD, KANK2, MMP2, CLSTN1, MRGPRF,
JPH2, STK40, PACS1, ADAMTS7, H6PD, SH3GL1, TCF3, PPP1R18, KCNMA1, EPB41L1, ATF4, PXDN, LOXL1, MAP4, CACNA1C, COL4A2, TOM1L2, METRNL, LZTS2, BAHCC1, KCNH2, TSC22D4, PDLIM1, RCN3, IRF2BPL,
CRTC3, SLC39A13, HSPG2, EFNB1, NYAP1, HDAC5, MEIS3P2, SIDT2, GBF1, RARA, DGCR2, PFN1, SESN2, IQSEC1, ZBTB47, PIEZO1, ELN, FGFR1, RP11-958N24.1, LAMP1, DVL2, H1-10, NPAS4, MSRB3, IDUA,
BGN, HTRA3, GSK3A, CNOT12, PLPPR3, FBLIM1, BMP1, POM121, HSPB7, FBRSL1, CNN1, AHDC1, NLGN2, CARM1, CHPF, TLE2, ASIC1, BRSK1, FOXO6, PRKACA, PXN, FKBP10, CEP170B, LASP1, HLX,
PDK2, SLC16A2, ARHGEF18, RXRA, ZNF469, EFEMP2, SEC16A, GRIK5, DOCK6, NACC2, ADAM19, ADD1, TMEM250, CALM3, TUBB6, GATAD2A, CRTAP, PTGFRN, ZC3H7B, RP11-350J20.9, SH3PXD2A, BIN1, MAPKAPK2, TMEM94, MRTFA,
NTN3, AP2M1, INTS1, ABHD4, COL16A1, ZNF358, HTRA1, RNF44, PI4K2A, GPC1, CDC42EP1, PPP2R5D, MYO9B, SHC1, TLN1, SLC22A17, PSKH1, DAPK3, ARAP3, MBOAT7, RBPMS, PLXNB3, MARVELD1, PHF2, ASB2,
ERF, POFUT2, SCAP, LDB1, ZNF777, PCNX3, AMH, AOC3, PHF1, MTA1, ZER1, PI4KA, LRP10, TGFB1, DAGLA, MGRN1, FAIM2, ECE1, FBLN5, CTB-50L17.10, COLGALT1, MMP14, SERPINH1, PPARD, RGMA
